# unspecified (part 11 of 13)

Organism: Danio rerio
Source: Alliance of Genome Resources curated wild-type expression
Aspect: zebrafish anatomy

Annotation with this anatomy term indicates that a structure was not specified by the author.

Genes expressed here, continued:
- im:7144531: (Blastula:1k-cell, RNA in situ); (Blastula:256-cell, RNA in situ); 32 more
- tnnt2c: (Segmentation:20-25 somites, RT-PCR) PMID:12761854; (Segmentation:14-19 somites, RT-PCR) PMID:12761854; 18 more
- myog: (Gastrula:Bud, RT-PCR) PMID:15042708; (Gastrula:Bud, RNA in situ) PMID:15042708; 11 more
- pcf11: (Blastula:256-cell, RNA in situ); (Blastula:Oblong, RNA in situ); 32 more
- adka (adenosine kinase a): (Gastrula:90%-epiboly, RNA in situ); (Segmentation:14-19 somites, RNA in situ); 8 more
- hadhaa: (Pharyngula:Prim-15, RNA in situ); (Pharyngula:Prim-25, RNA in situ)
- wnt3a: (Segmentation:10-13 somites, RT-PCR) PMID:15630025; (Segmentation:14-19 somites, RT-PCR) PMID:15630025; 1 more
- mylipa: (Pharyngula:Prim-15, RNA in situ); (Gastrula:Bud, RNA in situ) PMID:14651927; 11 more
- ptf1a (pancreas associated transcription factor 1a): (Segmentation:14-19 somites, RNA in situ); (Larval:Day 4, RNA in situ) PMID:15031114; 12 more
- nrp2a (neuropilin 2a): (Segmentation:1-4 somites, RNA in situ) PMID:15183303; (Segmentation:5-9 somites, RNA in situ) PMID:15183303; 11 more
- med12: (Cleavage:8-cell, RNA in situ) PMID:17088561; (Zygote:1-cell, RNA in situ) PMID:17088561; 1 more
- mtmr6: (Hatching:Long-pec, RNA in situ); (Hatching:Pec-fin, RNA in situ); 32 more
- im:7144580: (Hatching:Long-pec, RNA in situ); (Gastrula:Germ-ring, RNA in situ); 32 more
- im:7138694: (Gastrula:Germ-ring, RNA in situ); (Blastula:1k-cell, RNA in situ); 32 more
- tbpl2: (Larval:Days 7-13, RT-PCR) PMID:15062100; (Gastrula:50%-epiboly, RNA in situ) PMID:15062100; 12 more
- foxi3b: (Segmentation:1-4 somites, RNA in situ) PMID:14579370; (Hatching:Long-pec, RNA in situ) PMID:14579370; 2 more
- ccn2a: (Gastrula:Bud, RNA in situ); (Segmentation:5-9 somites, RNA in situ); 1 more
- gsna (gelsolin a): (Segmentation:20-25 somites, RNA in situ)
- tbxta: (Blastula:30%-epiboly, RNA in situ) PMID:16216234; (Blastula:30%-epiboly, RNA in situ) PMID:14711879; 75 more
- xrn1: (Gastrula:Germ-ring, RNA in situ); (Gastrula:90%-epiboly, RNA in situ); 32 more
- ntn1b: (Pharyngula:Prim-5, RNA in situ) PMID:10821754; (Segmentation:26+ somites, RNA in situ) PMID:14678833; 2 more
- prelid1a: (Cleavage:32-cell, RNA in situ); (Segmentation:14-19 somites, RNA in situ); 32 more
- rrm1: (Gastrula:Shield, RNA in situ); (Segmentation:5-9 somites, RNA in situ); 9 more
- im:7145347: (Gastrula:Bud, RNA in situ); (Cleavage:64-cell, RNA in situ); 32 more
- prelid3b: (Gastrula:90%-epiboly, RNA in situ); (Gastrula:75%-epiboly, RNA in situ); 7 more
- elavl1a: (Pharyngula:Prim-5, RNA in situ); (Cleavage:32-cell, RNA in situ); 32 more
- fbxl14b: (Pharyngula:Prim-25, RNA in situ) PMID:11976951; (Pharyngula:Prim-5, RNA in situ) PMID:11976951; 3 more
- tardbpa: (Segmentation:26+ somites, RNA in situ); (Pharyngula:Prim-25, RNA in situ); 32 more
- im:7135969: (Cleavage:2-cell, RNA in situ); (Blastula:30%-epiboly, RNA in situ); 32 more
- prpf18: (Cleavage:32-cell, RNA in situ); (Blastula:1k-cell, RNA in situ); 32 more
- fgd4a: (Pharyngula:Prim-15, RNA in situ); (Pharyngula:High-pec, RNA in situ); 2 more
- commd9: (Gastrula:Germ-ring, RNA in situ); (Cleavage:32-cell, RNA in situ); 32 more
- im:7144578: (Blastula:30%-epiboly, RNA in situ); (Pharyngula:Prim-25, RNA in situ); 32 more
- ptn: (Zygote:1-cell, RT-PCR) PMID:15358204; (Segmentation:5-9 somites, RT-PCR) PMID:15358204; 5 more
- ccnd1: (Pharyngula:Prim-5, RT-PCR) PMID:17081288; (Gastrula:90%-epiboly, RNA in situ); 6 more
- rhoua: (Hatching:Long-pec, RNA in situ); (Pharyngula:High-pec, RNA in situ)
- traf6: (Blastula:512-cell, RNA in situ); (Segmentation:5-9 somites, RNA in situ); 32 more
- irx1a: (Hatching:Long-pec, RNA in situ) PMID:17685478
- eif4e1b: (Gastrula:Shield, RT-PCR) PMID:14701818; (Gastrula:75%-epiboly, RT-PCR) PMID:14701818; 7 more
- rad23b: (Segmentation:1-4 somites, RNA in situ); (Gastrula:Shield, RNA in situ); 32 more
- srm: (Blastula:512-cell, RNA in situ); (Pharyngula:High-pec, RNA in situ); 32 more
- mrpl14: (Pharyngula:Prim-15, RNA in situ); (Segmentation:20-25 somites, RNA in situ); 32 more
- gtf2f2a: (Blastula:256-cell, RNA in situ); (Cleavage:2-cell, RNA in situ); 32 more
- snrpa: (Hatching:Pec-fin, RNA in situ); (Segmentation:20-25 somites, RNA in situ); 32 more
- kat6b: (Segmentation:5-9 somites, RNA in situ)
- stx6: (Cleavage:2-cell, RNA in situ); (Segmentation:5-9 somites, RNA in situ); 32 more
- id:ibd5010: (Segmentation:10-13 somites, RNA in situ); (Segmentation:5-9 somites, RNA in situ)
- tpi1a: (Segmentation:26+ somites, RNA in situ); (Blastula:1k-cell, RNA in situ); 32 more
- tmed2: (Segmentation:20-25 somites, RNA in situ); (Gastrula:50%-epiboly, RNA in situ); 32 more
- mettl6 (methyltransferase 6, methylcytidine): (Pharyngula:Prim-25, RNA in situ); (Segmentation:26+ somites, RNA in situ); 32 more
- tasor2: (Segmentation:14-19 somites, RNA in situ); (Blastula:128-cell, RNA in situ); 32 more
- thap12a: (Pharyngula:Prim-15, RNA in situ); (Blastula:30%-epiboly, RNA in situ); 32 more
- capn1: (Cleavage:32-cell, RNA in situ); (Cleavage:4-cell, RNA in situ); 32 more
- ddx5: (Pharyngula:High-pec, RNA in situ); (Pharyngula:Prim-5, RNA in situ); 32 more
- mtap: (Blastula:128-cell, RNA in situ); (Gastrula:Shield, RNA in situ); 32 more
- hoxa4a: (Gastrula:Bud, RNA in situ) PMID:16452093
- med21: (Cleavage:64-cell, RNA in situ); (Blastula:Oblong, RNA in situ); 34 more
- si:ch211-39i2.2: (Segmentation:1-4 somites, RNA in situ); (Gastrula:Bud, RNA in situ); 32 more
- aars1: (Gastrula:Germ-ring, RNA in situ); (Segmentation:1-4 somites, RNA in situ); 32 more
- mcamb: (Segmentation:20-25 somites, RNA in situ)
- aven: (Blastula:128-cell, RNA in situ); (Blastula:Oblong, RNA in situ); 32 more
- srd5a3: (Blastula:1k-cell, RNA in situ); (Blastula:512-cell, RNA in situ); 32 more
- abcf2a: (Cleavage:64-cell, RNA in situ); (Segmentation:14-19 somites, RNA in situ); 32 more
- abr: (Segmentation:1-4 somites, RNA in situ); (Blastula:1k-cell, RNA in situ); 32 more
- ppil4: (Gastrula:Shield, RNA in situ); (Blastula:512-cell, RNA in situ); 32 more
- wwox: (Blastula:Oblong, RNA in situ); (Cleavage:4-cell, RNA in situ); 32 more
- rhoac: (Gastrula:90%-epiboly, RNA in situ); (Segmentation:26+ somites, RNA in situ); 32 more
- scyl3: (Cleavage:4-cell, RNA in situ); (Cleavage:32-cell, RNA in situ); 32 more
- neurod1: (Larval:Protruding-mouth, RNA in situ) PMID:14983474; (Larval:Protruding-mouth, RNA in situ) PMID:12204253; 24 more
- her1: (Gastrula:Shield, RNA in situ) PMID:15296721; (Segmentation:14-19 somites, RNA in situ) PMID:15023930; 20 more
- im:7140009: (Pharyngula:Prim-5, RNA in situ); (Hatching:Pec-fin, RNA in situ); 32 more
- srsf2a: (Pharyngula:Prim-5, RNA in situ); (Segmentation:5-9 somites, RNA in situ); 32 more
- abca1b: (Hatching:Long-pec, RNA in situ); (Pharyngula:High-pec, RNA in situ); 1 more
- cep290: (Segmentation:1-4 somites, RNA in situ); (Segmentation:20-25 somites, RNA in situ); 32 more
- akirin2: (Blastula:Oblong, RNA in situ); (Gastrula:Shield, RNA in situ); 32 more
- foxp1b: (Blastula:Sphere, RNA in situ) PMID:17876603; (Cleavage:4-cell, RNA in situ) PMID:17876603
- gga1: (Pharyngula:Prim-15, RNA in situ); (Blastula:High, RNA in situ); 32 more
- ccna1: (Blastula:1k-cell, RNA in situ); (Gastrula:50%-epiboly, RNA in situ); 32 more
- dusp1: (Pharyngula:Prim-5, RNA in situ); (Segmentation:20-25 somites, RNA in situ)
- emc6: (Blastula:30%-epiboly, RNA in situ); (Blastula:1k-cell, RNA in situ); 32 more
- tnfsf10: (Segmentation:14-19 somites, RNA in situ) PMID:16888647; (Gastrula:75%-epiboly, RNA in situ) PMID:16888647
- gmnn: (Gastrula:90%-epiboly, RNA in situ); (Gastrula:Bud, RNA in situ); 4 more
- psmc4: (Blastula:30%-epiboly, RNA in situ); (Gastrula:50%-epiboly, RNA in situ); 32 more
- zgc:194679: (Segmentation:14-19 somites, RNA in situ); (Gastrula:90%-epiboly, RNA in situ); 32 more
- hoxb3a: (Segmentation:10-13 somites, RNA in situ) PMID:11440248; (Segmentation:10-13 somites, RNA in situ) PMID:14757516; 4 more
- strada: (Blastula:30%-epiboly, RNA in situ); (Blastula:Dome, RNA in situ); 32 more
- ppp1caa: (Larval:Day 5, RNA in situ)
- im:7151197: (Segmentation:14-19 somites, RNA in situ); (Blastula:Oblong, RNA in situ); 32 more
- ebf2: (Pharyngula:Prim-5, RNA in situ) PMID:12889061; (Pharyngula:Prim-5, RNA in situ) PMID:12620984
- trim33: (Segmentation:26+ somites, RNA in situ) PMID:15314655; (Gastrula:50%-epiboly, RNA in situ) PMID:15314655; 10 more
- commd3: (Larval:Day 5, RNA in situ); (Segmentation:20-25 somites, RNA in situ); 4 more
- mcoln2: (Pharyngula:High-pec, RNA in situ); (Gastrula:Shield, RNA in situ); 32 more
- im:6912719: (Blastula:High, RNA in situ); (Segmentation:14-19 somites, RNA in situ); 32 more
- nmd3: (Segmentation:1-4 somites, RNA in situ); (Gastrula:90%-epiboly, RNA in situ); 7 more
- im:6895049 (im:6895049): (Blastula:128-cell, RNA in situ); (Hatching:Pec-fin, RNA in situ); 32 more
- cyth1b: (Gastrula:Bud, RNA in situ); (Pharyngula:Prim-25, RNA in situ); 6 more
- im:6908806: (Pharyngula:Prim-15, RNA in situ); (Gastrula:50%-epiboly, RNA in situ); 32 more
- plk3: (Segmentation:20-25 somites, RNA in situ); (Gastrula:50%-epiboly, RNA in situ); 32 more
- fbxl2: (Pharyngula:High-pec, RNA in situ); (Hatching:Long-pec, RNA in situ)
- eif3eb: (Blastula:128-cell, RNA in situ); (Cleavage:2-cell, RNA in situ); 32 more
- traip: (Cleavage:8-cell, RNA in situ); (Gastrula:Bud, RNA in situ); 32 more
- anxa11a: (Segmentation:14-19 somites, RNA in situ) PMID:12799347; (Larval:Protruding-mouth, RNA in situ) PMID:12799347; 10 more
- vmp1: (Cleavage:4-cell, RNA in situ); (Segmentation:1-4 somites, RNA in situ); 32 more
- ift27: (Segmentation:5-9 somites, RNA in situ); (Segmentation:1-4 somites, RNA in situ); 32 more
- slc40a1: (Pharyngula:High-pec, RNA in situ); (Segmentation:14-19 somites, RNA in situ); 1 more
- im:7150352: (Segmentation:20-25 somites, RNA in situ); (Cleavage:64-cell, RNA in situ); 32 more
- psmc2: (Cleavage:8-cell, RNA in situ); (Segmentation:1-4 somites, RNA in situ); 32 more
- pomca: (Gastrula:Shield, RT-PCR) PMID:12684052; (Segmentation:26+ somites, RNA in situ) PMID:12684052; 11 more
- si:ch211-250c4.3: (Segmentation:10-13 somites, RNA in situ); (Hatching:Pec-fin, RNA in situ); 32 more
- cxxc1a: (Cleavage:16-cell, RNA in situ); (Segmentation:5-9 somites, RNA in situ); 32 more
- rpl13a: (Cleavage:4-cell, RNA in situ); (Pharyngula:Prim-5, RNA in situ); 32 more
- smad2: (Segmentation:5-9 somites, RNA in situ); (Gastrula:Shield, RNA in situ); 32 more
- gorab: (Hatching:Pec-fin, RNA in situ); (Blastula:Oblong, RNA in situ); 32 more
- im:4467760: (Cleavage:4-cell, RNA in situ); (Segmentation:5-9 somites, RNA in situ); 32 more
- eef1a1l1: (Segmentation:14-19 somites, RNA in situ); (Hatching:Pec-fin, RNA in situ); 143 more
- uba3: (Blastula:128-cell, RNA in situ); (Gastrula:50%-epiboly, RNA in situ); 32 more
- ppiaa (peptidylprolyl isomerase Aa (cyclophilin A)): (Cleavage:64-cell, RNA in situ); (Gastrula:Germ-ring, RNA in situ); 32 more
- gpalpp1: (Segmentation:14-19 somites, RNA in situ); (Gastrula:75%-epiboly, RNA in situ); 32 more
- slc4a4a: (Segmentation:14-19 somites, RNA in situ)
- alox12: (Gastrula:Germ-ring, RNA in situ); (Blastula:Sphere, RNA in situ); 32 more
- phf5a: (Blastula:1k-cell, RNA in situ); (Blastula:High, RNA in situ); 32 more
- vps52 (VPS52 subunit of GARP complex): (Blastula:128-cell, RNA in situ); (Blastula:High, RNA in situ); 32 more
- anp32b: (Segmentation:5-9 somites, RNA in situ); (Gastrula:Bud, RNA in situ); 7 more
- eif4ea: (Zygote:1-cell, RT-PCR) PMID:14701818; (Cleavage:32-cell, RT-PCR) PMID:14701818; 11 more
- aplp1: (Gastrula:Germ-ring, RNA in situ); (Gastrula:75%-epiboly, RNA in situ); 8 more
- pfdn1: (Segmentation:1-4 somites, RNA in situ); (Cleavage:64-cell, RNA in situ); 32 more
- hapstr1b: (Blastula:Oblong, RNA in situ); (Pharyngula:Prim-25, RNA in situ); 32 more
- ttpa: (Blastula:High, RNA in situ); (Pharyngula:Prim-15, RNA in situ); 32 more
- hoxc13b: (Pharyngula:Prim-25, RNA in situ); (Larval:Protruding-mouth, RT-PCR) PMID:15385162; 3 more
- thbs1b: (Larval:Day 5, RNA in situ)
- scnm1: (Zygote:1-cell, RNA in situ); (Cleavage:8-cell, RNA in situ); 32 more
- star (steroidogenic acute regulatory protein): (Adult, cDNA clone) PMID:11064158; (Adult, northern) PMID:11064158
- usp1: (Blastula:Sphere, RNA in situ); (Segmentation:1-4 somites, RNA in situ); 32 more
- pxna: (Segmentation:20-25 somites, RNA in situ) PMID:12925747; (Segmentation:5-9 somites, western) PMID:12925747; 9 more
- nop14 (NOP14 nucleolar protein homolog (yeast)): (Gastrula:Bud, RNA in situ); (Gastrula:Shield, RNA in situ); 7 more
- im:7138576: (Gastrula:Shield, RNA in situ); (Cleavage:64-cell, RNA in situ); 32 more
- ankrd6b: (Cleavage:8-cell, RNA in situ) PMID:12183362; (Larval:Protruding-mouth, RNA in situ) PMID:12183362; 2 more
- fam120a: (Cleavage:16-cell, RNA in situ); (Cleavage:32-cell, RNA in situ); 32 more
- im:7156564: (Cleavage:32-cell, RNA in situ); (Blastula:128-cell, RNA in situ); 32 more
- enc3: (Gastrula:Bud, RNA in situ); (Hatching:Pec-fin, RNA in situ); 32 more
- quob: (Segmentation:1-4 somites, RNA in situ) PMID:15380064; (Gastrula:90%-epiboly, RNA in situ) PMID:15380064
- sb:cb170: (Gastrula:Bud, RNA in situ); (Gastrula:75%-epiboly, RNA in situ); 6 more
- rac3a: (Segmentation:5-9 somites, RNA in situ); (Gastrula:Bud, RNA in situ); 3 more
- aspn: (Hatching:Long-pec, RNA in situ); (Segmentation:20-25 somites, RNA in situ); 3 more
- naa25: (Blastula:512-cell, RNA in situ); (Segmentation:10-13 somites, RNA in situ); 32 more
- eif1b: (Pharyngula:High-pec, RNA in situ); (Cleavage:2-cell, RNA in situ); 32 more
- rpl34: (Pharyngula:Prim-5, RNA in situ); (Segmentation:20-25 somites, RNA in situ); 32 more
- colec12: (Segmentation:5-9 somites, RNA in situ); (Segmentation:14-19 somites, RNA in situ)
- dlb: (Pharyngula:Prim-25, RNA in situ) PMID:15042710; (Gastrula:Bud, RNA in situ) PMID:11390362; 4 more
- hmgcl: (Blastula:1k-cell, RNA in situ); (Segmentation:14-19 somites, RNA in situ); 32 more
- aldh1a2: (Gastrula:Germ-ring, RNA in situ) PMID:12183385; (Pharyngula:Prim-15, RNA in situ) PMID:15110044; 10 more
- gtf2b: (Segmentation:26+ somites, RNA in situ); (Blastula:Oblong, RNA in situ); 32 more
- pcdh2a35: (Adult, RT-PCR) PMID:15475161
- btf3: (Blastula:512-cell, RNA in situ); (Zygote:1-cell, RNA in situ); 32 more
- copz1: (Gastrula:75%-epiboly, RNA in situ); (Gastrula:90%-epiboly, RNA in situ); 32 more
- ckma: (Segmentation:14-19 somites, northern) PMID:10440850; (Larval:Protruding-mouth, northern) PMID:10440850; 11 more
- im:7150798: (Segmentation:26+ somites, RNA in situ); (Gastrula:50%-epiboly, RNA in situ); 32 more
- foxi2: (Larval:Day 4, RNA in situ) PMID:14579370; (Segmentation:14-19 somites, RNA in situ) PMID:14579370; 2 more
- esr2b: (Pharyngula:Prim-5, RNA in situ) PMID:15261834; (Adult, northern) PMID:15171726; 7 more
- pard6gb: (Gastrula:Bud, RNA in situ); (Segmentation:14-19 somites, RNA in situ); 9 more
- rab1ab: (Pharyngula:Prim-25, RNA in situ); (Blastula:256-cell, RNA in situ); 32 more
- stx10: (Segmentation:26+ somites, RNA in situ); (Cleavage:8-cell, RNA in situ); 32 more
- hspb1: (Gastrula:Shield, RNA in situ); (Gastrula:Shield, RNA in situ) PMID:16326146; 34 more
- mt-atp8: (Gastrula:75%-epiboly, RNA in situ); (Gastrula:Bud, RNA in situ); 4 more
- fgfr1a: (Cleavage:2-cell, RNA in situ) PMID:15221377; (Pharyngula:Prim-5, RNA in situ) PMID:15221377; 11 more
- im:7139264: (Blastula:128-cell, RNA in situ); (Gastrula:90%-epiboly, RNA in situ); 32 more
- rab14l: (Zygote:1-cell, RNA in situ); (Segmentation:10-13 somites, RNA in situ); 32 more
- aldh2.2 (aldehyde dehydrogenase 2 family member, tandem duplicate 2): (Segmentation:10-13 somites, RNA in situ); (Gastrula:90%-epiboly, RNA in situ); 7 more
- pknox1.1: (Segmentation:20-25 somites, RNA in situ); (Gastrula:90%-epiboly, RNA in situ); 32 more
- pax4: (Segmentation:5-9 somites, RNA in situ) PMID:23016906
- pcdh2a31: (Adult, RT-PCR) PMID:15475161
- apoeb: (Blastula:Dome, RT-PCR) PMID:17703193
- sh3bgrl3: (Segmentation:1-4 somites, RNA in situ); (Blastula:High, RNA in situ); 32 more
- trmt9b: (Segmentation:5-9 somites, RNA in situ); (Blastula:512-cell, RNA in situ); 32 more
- hibadhb (3-hydroxyisobutyrate dehydrogenase b): (Pharyngula:Prim-15, RNA in situ); (Segmentation:1-4 somites, RNA in situ); 32 more
- chka: (Segmentation:20-25 somites, RNA in situ); (Cleavage:8-cell, RNA in situ); 32 more
- pinx1: (Gastrula:75%-epiboly, RNA in situ); (Gastrula:Shield, RNA in situ); 4 more
- tomm70: (Gastrula:Bud, RNA in situ); (Gastrula:Germ-ring, RNA in situ); 8 more
- polr1h: (Blastula:Oblong, RNA in situ); (Segmentation:10-13 somites, RNA in situ); 32 more
- ppm1kb: (Blastula:High, RNA in situ); (Blastula:Oblong, RNA in situ); 32 more
- smad1: (Larval:Protruding-mouth, immunohistochemistry) PMID:18267096; (Segmentation:14-19 somites, immunohistochemistry) PMID:18267096; 43 more
- hnrnpa0l: (Blastula:1k-cell, RNA in situ); (Blastula:Sphere, RNA in situ); 23 more
- gbx2: (Pharyngula:Prim-5, RNA in situ) PMID:14579382; (Pharyngula:Prim-5, RT-PCR) PMID:14579382; 15 more
- pax6b: (Pharyngula:Prim-5, RNA in situ) PMID:15081370; (Segmentation:1-4 somites, RNA in situ) PMID:17692837; 1 more
- neurod6b: (Larval:Day 4, RT-PCR) PMID:10235116; (Adult, RT-PCR) PMID:10235116; 8 more
- en1a: (Pharyngula:Prim-5, RNA in situ) PMID:10903167; (Segmentation:1-4 somites, RNA in situ) PMID:15809039
- pax1b: (Segmentation:5-9 somites, RNA in situ) PMID:24463529
- gins4: (Hatching:Pec-fin, RNA in situ); (Segmentation:10-13 somites, RNA in situ); 32 more
- parp2 (poly (ADP-ribose) polymerase 2): (Gastrula:90%-epiboly, RNA in situ); (Gastrula:50%-epiboly, RNA in situ); 7 more
- ube2wa: (Cleavage:4-cell, RNA in situ); (Segmentation:20-25 somites, RNA in situ); 32 more
- ncln: (Segmentation:26+ somites, RNA in situ); (Pharyngula:High-pec, RNA in situ); 35 more
- tmem161b: (Segmentation:14-19 somites, RNA in situ)
- mark3a (MAP/microtubule affinity-regulating kinase 3a): (Gastrula:Bud, RNA in situ); (Pharyngula:Prim-5, RNA in situ); 32 more
- uprt: (Cleavage:32-cell, RNA in situ); (Cleavage:64-cell, RNA in situ); 32 more
- im:6911611: (Blastula:256-cell, RNA in situ); (Hatching:Pec-fin, RNA in situ); 32 more
- rtkn2: (Gastrula:75%-epiboly, RNA in situ); (Gastrula:90%-epiboly, RNA in situ); 4 more
- tfg (trafficking from ER to golgi regulator): (Pharyngula:High-pec, RNA in situ); (Blastula:128-cell, RNA in situ); 32 more
- matr3l1.2: (Segmentation:5-9 somites, RNA in situ); (Blastula:128-cell, RNA in situ); 32 more
- srsf4: (Cleavage:16-cell, RNA in situ); (Pharyngula:Prim-25, RNA in situ); 32 more
- im:7138714: (Blastula:30%-epiboly, RNA in situ); (Segmentation:10-13 somites, RNA in situ); 32 more
- slc3a2b: (Gastrula:Bud, RNA in situ)
- klhl11: (Blastula:Oblong, RNA in situ); (Segmentation:5-9 somites, RNA in situ); 32 more
- cmtm7: (Zygote:1-cell, RNA in situ); (Blastula:512-cell, RNA in situ); 32 more
- nos1: (Segmentation:14-19 somites, RNA in situ) PMID:12915313; (Larval:Protruding-mouth, RNA in situ) PMID:14766951; 10 more
- kat5b: (Blastula:Oblong, RNA in situ); (Blastula:High, RNA in situ); 32 more
- fryl: (Blastula:512-cell, RNA in situ); (Segmentation:20-25 somites, RNA in situ); 32 more
- ankrd10a: (Gastrula:Shield, RNA in situ); (Gastrula:50%-epiboly, RNA in situ); 32 more
- zgc:56556: (Blastula:Sphere, RNA in situ); (Blastula:Dome, RNA in situ); 32 more
- npy7r (neuropeptide Y receptor Y7): (Adult, RT-PCR) PMID:14743318
- l3mbtl2: (Gastrula:50%-epiboly, RNA in situ); (Pharyngula:High-pec, RNA in situ); 32 more
- fhod1 (formin homology 2 domain containing 1): (Pharyngula:Prim-25, RNA in situ); (Blastula:Oblong, RNA in situ); 32 more
- ndufs3: (Cleavage:4-cell, RNA in situ); (Cleavage:16-cell, RNA in situ); 32 more
- im:6911947: (Blastula:1k-cell, RNA in situ); (Blastula:512-cell, RNA in situ); 32 more
- zfpl1: (Cleavage:16-cell, RNA in situ); (Pharyngula:High-pec, RNA in situ); 32 more
- riox2: (Segmentation:20-25 somites, RNA in situ); (Segmentation:26+ somites, RNA in situ); 1 more
- csf1ra: (Pharyngula:Prim-15, RNA in situ) PMID:18068699; (Pharyngula:Prim-15, RNA in situ) PMID:14699580; 4 more
- ube3a: (Segmentation:26+ somites, RNA in situ); (Zygote:1-cell, RNA in situ); 32 more
- homer3b (homer scaffold protein 3b): (Cleavage:32-cell, RNA in situ); (Blastula:High, RNA in situ); 32 more
- vps33a: (Segmentation:14-19 somites, RNA in situ); (Blastula:Dome, RNA in situ); 32 more
- mapkap1: (Blastula:Oblong, RNA in situ); (Gastrula:Bud, RNA in situ); 32 more
- egr2b: (Larval:Protruding-mouth, RNA in situ); (Segmentation:10-13 somites, RNA in situ) PMID:11287203; 100 more
- ttf1.6: (Segmentation:14-19 somites, RNA in situ); (Gastrula:90%-epiboly, RNA in situ); 32 more
- gad1b: (Adult, immunohistochemistry) PMID:11875278; (Pharyngula:Prim-5, RNA in situ) PMID:9634146; 2 more
- shcbp1: (Blastula:30%-epiboly, RNA in situ); (Cleavage:2-cell, RNA in situ); 32 more
- ruvbl2: (Hatching:Pec-fin, RNA in situ); (Gastrula:Germ-ring, RNA in situ); 32 more
- srsf3a: (Cleavage:64-cell, RNA in situ); (Blastula:Sphere, RNA in situ); 32 more
- hoxb5b (homeobox B5b): (Segmentation:14-19 somites, cDNA clone) PMID:11440248; (Segmentation:10-13 somites, RNA in situ) PMID:11440248; 7 more
- ptbp1b (polypyrimidine tract binding protein 1b): (Pharyngula:Prim-15, RNA in situ); (Blastula:1k-cell, RNA in situ); 32 more
- itk: (Adult, cDNA clone) PMID:9472071
- im:7156753: (Cleavage:32-cell, RNA in situ); (Segmentation:5-9 somites, RNA in situ); 32 more
- im:7146417: (Cleavage:4-cell, RNA in situ); (Blastula:256-cell, RNA in situ); 32 more
- cbfb: (Adult, northern) PMID:11110689; (Hatching:Long-pec, RNA in situ) PMID:11110689; 10 more
- im:7149306: (Cleavage:32-cell, RNA in situ); (Gastrula:Germ-ring, RNA in situ); 32 more
- wdr24: (Blastula:Oblong, RNA in situ); (Hatching:Long-pec, RNA in situ); 32 more
- capn9: (Segmentation:20-25 somites, RNA in situ); (Pharyngula:Prim-5, RNA in situ); 1 more
- selenot1a: (Gastrula:50%-epiboly, RNA in situ); (Gastrula:Germ-ring, RNA in situ); 4 more
- im:7144081: (Segmentation:1-4 somites, RNA in situ); (Pharyngula:Prim-15, RNA in situ); 32 more
- mxd4: (Pharyngula:Prim-5, RNA in situ); (Hatching:Long-pec, RNA in situ); 5 more
- mafaa: (Pharyngula:Prim-5, RNA in situ) PMID:11134968; (Pharyngula:Prim-15, RNA in situ) PMID:11134968; 4 more
- clocka: (Adult, nuclease protection assay) PMID:12354100; (Adult, northern) PMID:12354100
- cga: (Hatching:Pec-fin, RT-PCR) PMID:14988429; (Hatching:Long-pec, RNA in situ) PMID:14988429; 3 more
- asb3: (Segmentation:20-25 somites, RNA in situ); (Blastula:128-cell, RNA in situ); 32 more
- pi4k2a: (Blastula:128-cell, RNA in situ); (Segmentation:5-9 somites, RNA in situ); 32 more
- rpl4: (Blastula:512-cell, RNA in situ); (Segmentation:26+ somites, RNA in situ); 32 more
- grid2 (glutamate ionotropic receptor delta type subunit 2): (Adult, RNA in situ) PMID:15313188
- kpna3: (Cleavage:64-cell, RNA in situ); (Hatching:Pec-fin, RNA in situ); 32 more
- im:7138020: (Cleavage:32-cell, RNA in situ); (Gastrula:50%-epiboly, RNA in situ); 32 more
- arih2: (Gastrula:Germ-ring, RNA in situ); (Cleavage:4-cell, RNA in situ); 32 more
- si:dkey-238i5.2: (Pharyngula:Prim-25, RNA in situ); (Gastrula:Shield, RNA in situ); 6 more
- kbtbd8: (Gastrula:Shield, RNA in situ); (Gastrula:75%-epiboly, RNA in situ); 4 more
- sephs3 (selenophosphate synthetase 3): (Gastrula:Bud, RNA in situ); (Segmentation:5-9 somites, RNA in situ); 8 more
- vstm4b: (Segmentation:10-13 somites, RNA in situ); (Segmentation:5-9 somites, RNA in situ); 1 more
- atp1a1a.3 (ATPase Na+/K+ transporting subunit alpha 1a, tandem duplicate 3): (Adult, cDNA clone) PMID:11435403; (Adult, RT-PCR) PMID:11435403
- cry1b (cryptochrome circadian regulator 1b): (Segmentation:5-9 somites, RNA in situ); (Gastrula:90%-epiboly, RNA in situ); 33 more
- tek: (Segmentation:26+ somites, RNA in situ) PMID:14602685
- top2a: (Pharyngula:Prim-5, RNA in situ) PMID:19278998
- xrcc4: (Blastula:512-cell, RNA in situ); (Pharyngula:Prim-5, RNA in situ); 32 more
- pitx2: (Segmentation:14-19 somites, RNA in situ) PMID:12368263; (Segmentation:14-19 somites, RNA in situ) PMID:15084459; 5 more
- rs1a: (Segmentation:26+ somites, RNA in situ); (Segmentation:20-25 somites, RNA in situ); 1 more
- pax7a: (Pharyngula:Prim-5, RNA in situ) PMID:11922991; (Pharyngula:Prim-5, RNA in situ) PMID:16631154
- lsm12b: (Zygote:1-cell, RNA in situ); (Pharyngula:Prim-15, RNA in situ); 32 more
- neo1a (neogenin 1a): (Larval:Day 5, RNA in situ); (Segmentation:10-13 somites, RNA in situ); 2 more
- slc4a5b: (Segmentation:14-19 somites, RNA in situ)
- sgta: (Gastrula:Shield, RNA in situ); (Segmentation:10-13 somites, RNA in situ); 32 more
- kat8: (Segmentation:14-19 somites, RNA in situ); (Cleavage:4-cell, RNA in situ); 32 more
- si:rp71-1g18.1: (Segmentation:5-9 somites, RNA in situ); (Blastula:Oblong, RNA in situ); 32 more
- ptdss1a: (Cleavage:32-cell, RNA in situ); (Gastrula:75%-epiboly, RNA in situ); 32 more
- fahd2a: (Hatching:Long-pec, RNA in situ); (Pharyngula:High-pec, RNA in situ)
- mat2b: (Gastrula:Germ-ring, RNA in situ); (Blastula:256-cell, RNA in situ); 32 more
- eif3a: (Cleavage:8-cell, RNA in situ); (Cleavage:16-cell, RNA in situ); 32 more
- tmpoa: (Blastula:128-cell, RNA in situ); (Segmentation:5-9 somites, RNA in situ); 50 more
- skp2: (Gastrula:50%-epiboly, RNA in situ); (Gastrula:90%-epiboly, RNA in situ); 7 more
- smchd1: (Segmentation:10-13 somites, RNA in situ) PMID:15621534
- mab21l2: (Segmentation:10-13 somites, RNA in situ) PMID:15183718; (Gastrula:Bud, RNA in situ); 3 more
- im:7150023: (Pharyngula:High-pec, RNA in situ); (Hatching:Long-pec, RNA in situ); 5 more
- uvrag: (Hatching:Pec-fin, RNA in situ); (Cleavage:8-cell, RNA in situ); 32 more
- im:7147841: (Segmentation:14-19 somites, RNA in situ); (Cleavage:32-cell, RNA in situ); 32 more
- lrrc15: (Hatching:Long-pec, RNA in situ); (Pharyngula:High-pec, RNA in situ)
- mrpl40: (Zygote:1-cell, RNA in situ); (Cleavage:4-cell, RNA in situ); 32 more
- dazl: (Cleavage:4-cell, RNA in situ) PMID:15031112; (Blastula:Sphere, RNA in situ) PMID:15031112
- slc35a5: (Cleavage:64-cell, RNA in situ); (Hatching:Pec-fin, RNA in situ); 32 more
- ttc5: (Blastula:128-cell, RNA in situ); (Gastrula:Germ-ring, RNA in situ); 32 more
- sox11a: (Segmentation:5-9 somites, RNA in situ); (Pharyngula:Prim-5, RNA in situ); 3 more
- plpp7a: (Cleavage:32-cell, RNA in situ); (Zygote:1-cell, RNA in situ); 32 more
- gata5 (GATA binding protein 5): (Blastula:Dome, RT-PCR) PMID:16807888; (Segmentation:26+ somites, RT-PCR) PMID:16807888; 33 more
- mrpl51: (Cleavage:16-cell, RNA in situ); (Cleavage:64-cell, RNA in situ); 32 more
- hhex: (Pharyngula:Prim-25, RNA in situ) PMID:14568547; (Segmentation:5-9 somites, RNA in situ) PMID:15296721; 8 more
- ccdc87: (Gastrula:90%-epiboly, RNA in situ); (Gastrula:75%-epiboly, RNA in situ); 32 more
- aox5: (Pharyngula:Prim-15, RNA in situ); (Pharyngula:Prim-15, RNA in situ) PMID:18068699; 4 more
- msx2a: (Segmentation:14-19 somites, RNA in situ); (Larval:Day 5, RNA in situ)
- si:dkey-110g7.8: (Blastula:512-cell, RNA in situ); (Gastrula:Bud, RNA in situ); 32 more
- eftud2: (Blastula:Oblong, RNA in situ); (Segmentation:26+ somites, RNA in situ); 32 more
- tmem9b: (Pharyngula:High-pec, RNA in situ); (Segmentation:1-4 somites, RNA in situ); 32 more
- dixdc1a: (Gastrula:Shield, RNA in situ) PMID:12526749; (Pharyngula:Prim-5, RNA in situ) PMID:12526749; 1 more
- wu:fq27d07: (Larval:Day 5, RNA in situ)
- pcdh2a34: (Adult, RT-PCR) PMID:15475161
- fancd2: (Blastula:256-cell, RNA in situ) PMID:14667412; (Blastula:Oblong, RNA in situ) PMID:14667412; 30 more
- pid1: (Segmentation:26+ somites, RNA in situ); (Gastrula:Bud, RNA in situ); 7 more
- naa35: (Segmentation:10-13 somites, RNA in situ); (Hatching:Long-pec, RNA in situ); 32 more
- mtss1la: (Segmentation:5-9 somites, RNA in situ)
- foxa1 (forkhead box A1): (Hatching:Long-pec, RNA in situ) PMID:14710191; (Segmentation:20-25 somites, RNA in situ) PMID:14723850; 4 more
- wu:fc24e06: (Segmentation:5-9 somites, RNA in situ); (Gastrula:Bud, RNA in situ)
- nqo1: (Segmentation:26+ somites, RNA in situ); (Segmentation:5-9 somites, RNA in situ); 32 more
- chmp4bb: (Segmentation:14-19 somites, RNA in situ); (Gastrula:90%-epiboly, RNA in situ); 32 more
- rcor1: (Pharyngula:High-pec, RNA in situ); (Gastrula:Shield, RNA in situ); 32 more
- hoxd3a: (Pharyngula:Prim-5, RNA in situ) PMID:14534139; (Pharyngula:Prim-15, RNA in situ) PMID:14534139
- styx: (Blastula:Dome, RNA in situ); (Blastula:128-cell, RNA in situ); 32 more
- psmd1 (proteasome 26S subunit, non-ATPase 1): (Segmentation:10-13 somites, RNA in situ); (Segmentation:20-25 somites, RNA in situ); 32 more
- fabp2: (Pharyngula:Prim-5, RNA in situ) PMID:15325340; (Hatching:Long-pec, northern) PMID:15108321; 31 more
- tmem129 (transmembrane protein 129, E3 ubiquitin protein ligase): (Gastrula:75%-epiboly, RNA in situ); (Cleavage:16-cell, RNA in situ); 32 more
- dcun1d5: (Segmentation:10-13 somites, RNA in situ); (Zygote:1-cell, RNA in situ); 32 more
- rxrga: (Gastrula:90%-epiboly, northern) PMID:7565671; (Segmentation:20-25 somites, northern) PMID:7565671; 4 more
- slc25a16: (Pharyngula:Prim-15, RNA in situ); (Gastrula:90%-epiboly, RNA in situ); 8 more
- baz2a: (Hatching:Long-pec, RNA in situ); (Gastrula:Bud, RNA in situ); 32 more
- emc9: (Cleavage:16-cell, RNA in situ); (Pharyngula:Prim-15, RNA in situ); 32 more
- ormdl1: (Segmentation:26+ somites, RNA in situ); (Cleavage:64-cell, RNA in situ); 32 more
- efnb2b: (Segmentation:1-4 somites, RNA in situ) PMID:11397014; (Gastrula:Germ-ring, RNA in situ) PMID:11397014; 9 more
- eepd1: (Pharyngula:High-pec, RNA in situ); (Hatching:Long-pec, RNA in situ)
- tmem167b: (Blastula:256-cell, RNA in situ); (Cleavage:32-cell, RNA in situ); 32 more
- im:7137876: (Blastula:128-cell, RNA in situ); (Pharyngula:Prim-15, RNA in situ); 32 more
- txnrd2.2: (Blastula:Dome, RNA in situ); (Segmentation:26+ somites, RNA in situ); 32 more
- fen1: (Gastrula:50%-epiboly, RNA in situ); (Gastrula:Bud, RNA in situ); 7 more
- onecutl: (Pharyngula:Prim-15, RNA in situ) PMID:12702659; (Pharyngula:Prim-5, RNA in situ) PMID:12702659; 1 more
- chordc1b: (Hatching:Pec-fin, RNA in situ); (Blastula:128-cell, RNA in situ); 32 more
- ppp2r5ea: (Gastrula:75%-epiboly, RNA in situ); (Pharyngula:Prim-25, RNA in situ); 32 more

Identifier: ZFA:0001093
Parent terms: is a independent continuant; is a zebrafish anatomical entity
